# sz95

Organism: Homo sapiens
Source: Harmonizome dataset GeneRIF Biological Term Annotations
Set type: biological term
Association: gene-biological term associations from literature-supported statements describing functions of genes
Measurement: association by literature curation

Genes (7):
PRKCA PRKCD PRKCE PRKCZ PRKD1 PTAFR PTGS2
